Organism: Homo sapiens
Source: Enrichr library GO Molecular Function 2026
Set type: genes annotated to a Gene Ontology molecular function
Resource: http://www.geneontology.org/

Genes (14):
- UXS1 (UDP-glucuronate decarboxylase 1)
- ZC3HAV1 (zinc finger CCCH-type containing, antiviral 1)
- CRYL1 (crystallin lambda 1)
- SIRT2 (sirtuin 2)
- PARP9 (poly(ADP-ribose) polymerase family member 9)
- HPGD (15-hydroxyprostaglandin dehydrogenase)
- GLUD1 (glutamate dehydrogenase 1)
- SIRT6 (sirtuin 6)
- HADH (hydroxyacyl-CoA dehydrogenase)
- SIRT5 (sirtuin 5)
- PARP15 (poly(ADP-ribose) polymerase family member 15)
- ALDH1A3 (aldehyde dehydrogenase 1 family member A3)
- ALDH1A1 (aldehyde dehydrogenase 1 family member A1)
- PARP14 (poly(ADP-ribose) polymerase family member 14)

Set: NAD+ Binding (GO:0070403)
